Organism: Arabidopsis thaliana
Source: Gene Ontology annotations
Aspect: biological process
Evidence codes: IMP mutant phenotype

Genes annotated directly (1):
- AT5G47390 (myb-like transcription factor family protein): involved in, IMP PMID:23888064

Further genes annotated to more specific terms (128):
AFO, AGL79, AIL5, AIL6, AIL7, AIR1, AIR12, AIR3, AIR9, AMT1;1, AMT1;3, AN, AP2, AP3, ARF19, ASA1, ASB1, AT1G02410, AT1G71090, AT1G72490, AT2G17500, AT2G18480, AT2G33680, AT2G42490, AT4G18570,
AT4G30880, AT4G35910, AT4G37180, AT5G43590, AT5G66815, AtHB23, ATMPK13, ATX1, ATXR2, AUX1, BIG, BOB1, BPEp, BRI1, CEG, CLE16, CLE17, CPD, CR4, CSN5A, CYCA2;3, CYP38, CYP71, DA1, EMS1,
EXO70A1, EXPA14, EXPA17, FMO GS-OX5, FOP1, GN, GRP17, GRP19, HAE, HB-2, HEC1, HEC2, HEC3, HEN1, HEN2, HEN4, HSL2, IAA14, IAA28, IAA8, ICK1, IDA, IDD14, IDD16, ILR2,
JAG, KNAT2, LACS2, LAX3, LBD13, LBD16, LBD18, LBD29, LOX1, LOX5, LRS1, MKK6, MS1, MYB33, MYB65, NEK5, NodGS, NOXY2, NPH4, NSN1, NUB, PAPS1, PCN, PFS2, PI,
PIP5K2, PLP1, PLP5, PMT5, PTL, PUCHI, RAC3, RCD1, RLF, ROP2, ROXY1, RPD1, RPN10, RPT2a, SEP3, SGR5, SKP2A, SPK1, SRD2, SRO1, SUP, TADA, TIR1, TSO1, WOX11,
WOX12, XBAT32, XIP1

GO term: post-embryonic plant organ morphogenesis
Morphogenesis, during the post-embryonic phase, of a plant tissue or tissues that work together to perform a specific function or functions. Morphogenesis pertains to process in which anatomical structures are generated and organized. Organs are commonly observed as visibly distinct structures, but may also exist as loosely associated clusters of cells that work together to perform a specific function or functions.
Identifier: GO:0090697
Parent terms: is a post-embryonic plant morphogenesis; is a plant organ morphogenesis; part of post-embryonic plant organ development
Child terms with annotated genes: post-embryonic root morphogenesis (80); floral organ morphogenesis (48)
